microRNA set: negative regulation of calcineurin-NFAT signaling cascade
Species: Homo sapiens
Database: miEAA, miRPathDB GO Biological process mature

microRNAs (4):
hsa-miR-144-3p, hsa-miR-125a-5p, hsa-miR-224-5p, hsa-miR-744-5p
